Organism: Mus musculus
Source: singleCellBase
Tissue: Brain

Markers, PMID 30872278 (4):
- Sox14 (SRY (sex determining region Y)-box 14)
- Tal1 (T cell acute lymphocytic leukemia 1)
- Gata3 (GATA binding protein 3)
- Gata2 (GATA binding protein 2)

Cell type: Rostral thalamus, Brain
Papers: Defining developmental diversification of diencephalon neurons through single cell gene expression profiling
